Organism: Homo sapiens
Source: GenCC gene-disease validity submissions

Genes (1):
- APC2 (APC regulator of Wnt signaling pathway 2): moderate (autosomal recessive, Ambry Genetics); strong (autosomal recessive, Labcorp Genetics (formerly Invitae)) PMID:22573669 PMID:31585108; strong (autosomal recessive, G2P) PMID:31585108; strong (autosomal recessive, PanelApp Australia) PMID:31585108

Disease: cortical dysplasia, complex, with other brain malformations 10
Identifier: MONDO:0032866
